Organism: Homo sapiens
Source: Enrichr library GWAS Catalog 2025
Set type: genes mapped to variants associated with a trait
Resource: https://www.ebi.ac.uk/gwas

Genes (17):
FADS3, FADS1, TMEM258, FEN1, BEST1, SLC7A2, FADS2, DAGLA, ELOVL2, AGPAT1, JMJD1C, NRBF2, RAB3IL1, REEP3, PPT2, SLC1A2, MYRF

Set: PLASMA OMEGA-6 POLYUNSATURATED FATTY ACID LEVELS (ADRENIC ACID)
